# ethylmalonic encephalopathy

Organism: Homo sapiens
Source: Rat Genome Database disease ontology annotations
Evidence codes: EXP inferred from experiment; IAGP association of genotype and phenotype; ISS sequence or structural similarity

A mitochondrial metabolism disease that is characterized by neurodevelopmental delay and regression, prominent pyramidal and extrapyramidal signs, recurrent petechiae, orthostatic acrocyanosis, and chronic diarrhea; it has material basis in homozygous or compound heterozygous mutation in the ETHE1 gene, which encodes a mitochondrial matrix protein, on chromosome 19q13.

Genes annotated directly (1):
- ETHE1 (ETHE1 persulfide dioxygenase): EXP from CTD; IAGP from ClinVar; IAGP from OMIM; 12 more

Identifier: DOID:0060640
Synonyms: EE; encephalopathy, petechiae, and ethylmalonic aciduria; Epema Syndrome; syndrome of encephalopathy, petechiae, and ethylmalonic aciduria
Parent terms: is a mitochondrial metabolism disease
